Metabolic Diseases
Homo sapiens, Comparative Toxicogenomics Database

Identifier: MESH:D008659

Marker or mechanism genes (9):
- HTR2A (5-hydroxytryptamine receptor 2A): PMID 19142110
- AHR (aryl hydrocarbon receptor): PMID 25768209
- PPARG (peroxisome proliferator activated receptor gamma): PMID 19589179
- CRP (C-reactive protein): PMID 19131468
- ETFDH (electron transfer flavoprotein dehydrogenase): PMID 17050691
- DSG1 (desmoglein 1): PMID 23974871
- INS (insulin): PMID 19131468
- PON1 (paraoxonase 1): PMID 28396702
- UPB1 (beta-ureidopropionase 1): PMID 18853477

Therapeutic target genes (1):
- ESRRA (estrogen related receptor alpha): PMID 16515477
